Organism: Homo sapiens
Source: Enrichr library HuBMAP ASCT plus B augmented w RNAseq Coexpression
Set type: marker genes of a cell type
Resource: https://hubmapconsortium.github.io/ccf-asct-reporter/

Genes (123):
- CD3D (CD3 delta subunit of T-cell receptor complex)
- CD5 (CD5 molecule)
- TIGIT (T cell immunoreceptor with Ig and ITIM domains)
- LTB (lymphotoxin beta)
- CYTIP (cytohesin 1 interacting protein)
- CD52 (CD52 molecule)
- CD96 (CD96 molecule)
- CD3G (CD3 gamma subunit of T-cell receptor complex)
- IL16 (interleukin 16)
- TRBV6-5 (T cell receptor beta variable 6-5)
- TRGC2 (T cell receptor gamma constant 2)
- LCK (LCK proto-oncogene, Src family tyrosine kinase)
- TRGV10 (T cell receptor gamma variable 10 (non-functional))
- TBC1D10C (TBC1 domain family member 10C)
- LYAR (Ly1 antibody reactive)
- CRTAM (cytotoxic and regulatory T cell molecule)
- HCST (hematopoietic cell signal transducer)
- TAGAP (T cell activation RhoGTPase activating protein)
- SMIM24 (small integral membrane protein 24)
- TRAV13-1 (T cell receptor alpha variable 13-1)
- GZMH (granzyme H)
- TRBV29-1 (T cell receptor beta variable 29-1)
- CCL4 (C-C motif chemokine ligand 4)
- TRAV12-3 (T cell receptor alpha variable 12-3)
- STK17A (serine/threonine kinase 17a)
- P2RY10 (P2Y receptor family member 10)
- ZNF683 (zinc finger protein 683)
- RASAL3 (RAS protein activator like 3)
- CD48 (CD48 molecule)
- JAML (junction adhesion molecule like)
- TRBV19 (T cell receptor beta variable 19)
- TRBV5-1 (T cell receptor beta variable 5-1)
- GPR65 (G protein-coupled receptor 65)
- SLAMF1 (signaling lymphocytic activation molecule family member 1)
- NKG7 (natural killer cell granule protein 7)
- SNX20 (sorting nexin 20)
- GZMB (granzyme B)
- S1PR4 (sphingosine-1-phosphate receptor 4)
- GMFG (glia maturation factor gamma)
- NUCB2 (nucleobindin 2)
- TRBV7-9 (T cell receptor beta variable 7-9)
- THEMIS (thymocyte selection associated)
- CD3E (CD3 epsilon subunit of T-cell receptor complex)
- DOK2 (docking protein 2)
- CD53 (CD53 molecule)
- TRBC1 (T cell receptor beta constant 1)
- PTPRCAP (protein tyrosine phosphatase receptor type C associated protein)
- CD8B (CD8 subunit beta)
- ARHGAP9 (Rho GTPase activating protein 9)
- CD27 (CD27 molecule)
- IL7R (interleukin 7 receptor)
- TRAV4 (T cell receptor alpha variable 4)
- ACTN1 (actinin alpha 1)
- IKZF2 (IKAROS family zinc finger 2)
- CD2 (CD2 molecule)
- TRBV7-2 (T cell receptor beta variable 7-2)
- TRAV17 (T cell receptor alpha variable 17)
- TRAC (T cell receptor alpha constant)
- CD6 (CD6 molecule)
- PSTPIP1 (proline-serine-threonine phosphatase interacting protein 1)
- SMC4 (structural maintenance of chromosomes 4)
- RGCC (regulator of cell cycle)
- LRRN3 (leucine rich repeat neuronal 3)
- IL18RAP (interleukin 18 receptor accessory protein)
- NCR3 (natural cytotoxicity triggering receptor 3)
- GBP5 (guanylate binding protein 5)
- UBASH3A (ubiquitin associated and SH3 domain containing A)
- SELL (selectin L)
- ITK (IL2 inducible T cell kinase)
- PRF1 (perforin 1)
- CTSW (cathepsin W)
- CHI3L2 (chitinase 3 like 2)
- CD28 (CD28 molecule)
- MME (membrane metalloendopeptidase)
- C16orf54 (chromosome 16 open reading frame 54)
- TRBV20-1 (T cell receptor beta variable 20-1)
- ARHGAP30 (Rho GTPase activating protein 30)
- SASH3 (SAM and SH3 domain containing 3)
- PTPRC (protein tyrosine phosphatase receptor type C)
- PTPN7 (protein tyrosine phosphatase non-receptor type 7)
- CD40LG (CD40 ligand)
- CCL5 (C-C motif chemokine ligand 5)
- TRAF3IP3 (TRAF3 interacting protein 3)
- CD247 (CD247 molecule)
- SH2D1A (SH2 domain containing 1A)
- ITGAL (integrin subunit alpha L)
- GZMK (granzyme K)
- PYHIN1 (pyrin and HIN domain family member 1)
- TRAT1 (T cell receptor associated transmembrane adaptor 1)
- ICOS (inducible T cell costimulator)
- ZAP70 (zeta chain of T cell receptor associated protein kinase 70)
- GRAP2 (GRB2 related adaptor protein 2)
- GZMA (granzyme A)
- BIN2 (bridging integrator 2)
- TRDC (T cell receptor delta constant)
- CYTH4 (cytohesin 4)
- CXCR3 (C-X-C motif chemokine receptor 3)
- GIMAP5 (GTPase, IMAP family member 5)
- CST7 (cystatin F)
- GIMAP1 (GTPase, IMAP family member 1)
- LEF1 (lymphoid enhancer binding factor 1)
- GZMM (granzyme M)
- IL2RG (interleukin 2 receptor subunit gamma)
- SELPLG (selectin P ligand)
- TRAV12-2 (T cell receptor alpha variable 12-2)
- CD8A (CD8 subunit alpha)
- CD7 (CD7 molecule)
- GPR171 (G protein-coupled receptor 171)
- SIT1 (signaling threshold regulating transmembrane adaptor 1)
- CD244 (CD244 molecule)
- LCP2 (lymphocyte cytosolic protein 2)
- SLAMF6 (SLAM family member 6)
- GNLY (granulysin)
- GPR174 (G protein-coupled receptor 174)
- TBX21 (T-box transcription factor 21)
- TRBC2 (T cell receptor beta constant 2)
- TRBV2 (T cell receptor beta variable 2)
- TRAV14DV4 (T cell receptor alpha variable 14/delta variable 4)
- TNFSF8 (TNF superfamily member 8)
- SIRPG (signal regulatory protein gamma)
- KLRB1 (killer cell lectin like receptor B1)
- PRKCH (protein kinase C eta)
- GIMAP7 (GTPase, IMAP family member 7)

Gene list: Cd8+ T Single Positive (id:111)
